Organism: Rattus norvegicus
Source: Alliance of Genome Resources disease annotations
Evidence codes: IEA electronic annotation

Associated genes (1):
- Fgfr1 (Fibroblast growth factor receptor 1): implicated via orthology, IEA based on FGFR1 (Hsa)

Disease: atypical chronic myeloid leukemia, BCR-ABL1 negative
A myelodysplastic myeloproliferative neoplasm characterized by the principal involvement of the neutrophil series with leukocytosis and multilineage dysplasia. The neoplastic cells do not have a Philadelphia chromosome or the BCR/ABL fusion gene.
Identifier: DOID:0060597
Synonyms: aCML; atypical chronic myeloid leukaemia; atypical chronic myeloid leukaemia BCR-ABL1 negative; atypical chronic myeloid leukemia; atypical CML; Ph1-negative myelogenous leukemia
Parent terms: is a myelodysplastic/myeloproliferative neoplasm; is a myeloid leukemia
